Organism: Bos taurus
Source: Gene Ontology annotations
Aspect: cellular component
Evidence codes: IBA biological aspect of ancestor; IEA electronic annotation

Genes annotated directly (2):
- MYC (MYC proto-oncogene, bHLH transcription factor): part of, IBA; IEA
- MYCN (MYCN proto-oncogene, bHLH transcription factor): part of, IEA

GO term: Myc-Max complex
A transcription factor complex that consists of a heterodimer of the bHLH-ZIP proteins Myc and Max.
Identifier: GO:0071943
Parent terms: is a RNA polymerase II transcription regulator complex
